Organism: Caenorhabditis elegans
Source: WormEnrichr library GO Biological Process AutoRIF Predicted zscore
Set type: genes predicted for the term from their co-expression with genes already linked to it

Genes (200):
ddr-1, M02E1.1, hlh-30, zfp-1, alg-1, lev-10, tub-2, F28E10.1, C11E4.6, unc-7, olrn-1, pitp-1, unc-80, unc-36, dsh-1, unc-79, spc-1, ajm-1, che-3, F33G12.6, agr-1, gid-2, egl-2, lad-2, tag-278,
unc-70, frm-3, sup-37, exc-7, unc-83, jnk-1, Y47A7.2, egl-30, toca-1, fln-2, plx-2, sipa-1, nlr-1, fmil-1, egl-10, Y39G10AR.11, grdn-1, mpz-1, acy-3, qui-1, unc-82, miz-1, dnbp-1, wdr-62, syd-1,
cfi-1, chts-1, W06H8.6, unc-73, C02B10.3, hlb-1, sma-9, F43B10.1, gbb-1, daf-5, lrch-1, egl-44, mapk-15, set-19, cdh-9, unc-103, twk-2, rpm-1, inx-1, ptp-3, F11D5.1, Y54G2A.26, lin-59, unc-53, F42C5.9,
syg-1, scd-1, dlg-1, sad-1, kpc-1, F32B5.7, nhr-3, mig-10, C29H12.6, Y97E10AR.1, Y43F8C.3, daf-19, B0198.3, ldb-1, ddr-2, jip-1, plc-1, ttyh-1, attf-4, rbc-1, let-526, wdfy-3, dgk-1, ccb-1, syg-2,
cla-1, ncx-3, clip-1, K09F5.6, tpa-1, bam-2, syd-2, pac-1, hif-1, apa-2, zfh-2, bug-1, unc-51, unc-2, unc-33, unc-10, F10E7.9, ZK265.7, unc-14, dip-2, nrx-1, atgp-1, jph-1, frm-7, gogo-1,
egl-8, unc-44, dyc-1, rgs-6, Y64G10A.7, ZK287.1, tax-6, C35E7.4, zag-1, dys-1, F25F8.1, shn-1, jmjd-3.1, ephx-1, ptp-1, uig-1, mig-38, gfrl-1, K05F1.6, slo-1, unc-16, F26F12.3, unc-43, T28D6.4, ttx-1,
fmi-1, camt-1, unc-9, H10E21.5, T23F2.2, apl-1, lin-14, rig-1, hda-4, dyn-1, ncam-1, F54E4.3, sax-3, unc-1, dep-1, C34F6.10, unc-13, W03G11.4, cpna-5, ctbp-1, gpb-1, T13H5.1, madd-2, acy-1, sup-12,
nep-21, ten-1, unc-18, gpa-7, zoo-1, egl-19, F57A8.1, jac-1, F54C8.6, nhr-1, magi-1, rsf-1, tln-1, vab-3, F10G8.8, klc-2, lin-17, aex-3, cdh-1, sem-4, max-1, rig-3, spv-1, unc-41, mig-39

Gene set: axon regeneration (GO:0031103)
